SCRT2 (scratch family transcriptional repressor 2) (part 2 of 2)
Homo sapiens, GTRD 20.06

Method: at least one ChIP-seq meta-cluster of the factor in the promoter, -1000 to +100 bp from the transcription start site

Bound genes, continued:
GULP1 GXYLT1 GXYLT2 GYG1 GYS1 GZMM H2AC17 H2AZ2-DT H2BC12 H2BC13 H2BC17 H2BC21 H2BL1P H3C12 HACE1 HADH HAP1 HARBI1 HAS2 HAUS5 HAUS8 HCFC1-AS1 HCG11 HCN3 HDAC2
HDAC9 HDGF HDIP1 HDLBP HEATR1 HEATR5A-DT HEBP2 HECTD2 HECW1-IT1 HERC2 HERC4 HERC5 HERPUD2 HERPUD2-AS1 HES6 HEXB HEXD HFE HHIP HIBCH HIGD1A HIKESHI HINT2 HIVEP3 HK2
HK2-DT HLA-DMA HLA-DMB HLA-DQB1 HLX HLX-AS1 HM13 HMBOX1 HMBS HMGN1P6 HMGN2 HMGXB3 HMSD HNRNPR HOMER2 HOTAIRM1 HOXA11 HOXA11-AS HOXA5 HOXA6 HOXC10 HOXC4 HOXD13 HP1BP3 HPGD
HPN HRCT1 HS6ST3 HSD11B1L HSD17B14 HSDL1 HSP90B1 HSPA12A HSPA4L HSPB2 HSPB7 HSPBAP1 HSPD1 HSPG2 HTR3A HTR7P1 HTRA2 HYI HYOU1 ICA1L ICMT ICMT-DT IDNK IDS IFITM1
IFNB1 IFT172 IFT25 IFT70A IFTAP IGDCC4 IGF2BP3 IGFBP3 IGFLR1 IGHV7-34-1 IGHV7-56 IGHV7-81 IGLV1-44 IGLV5-45 IGSF11 IHO1 IL12RB2 IL17RD IL1R1-AS1 IL1R2 IL23A IL34 IL36R IL5 IL6R
IL6R-AS1 ILK IMMT IMPACT INAVA INKA2 INO80B INO80B-WBP1 INPP4A INPP5B INPPL1 INSIG1 INSIG1-DT INSL6 INSYN2A INTS14 INTS4 INTS6 INTS6L INTS9 IQANK1 IQGAP2 IQUB IREB2 IRF1
IRF2 IRF2-DT IRF2BPL IRGQ IRX4 IRX5 ISL1 ISL2 ISLR2 ISOC1 IST1 ITFG1 ITGA3 ITGA6 ITGAL ITGB2 ITGB3 ITGB3BP ITGB8 ITPR2 ITSN1 ITSN2 IZUMO1 JAKMIP1-DT JARID2
JARID2-AS1 JAZF1 JMJD1C JMJD6 JOSD2 JPH3 JPH4 JPT1 JPX JSRP1 KALRN KANSL2 KAT8 KATNB1 KCNA2 KCNA4 KCNAB2 KCNB1 KCNC3 KCNC4-DT KCNF1 KCNIP4 KCNJ2 KCNK1 KCNK13
KCNMA1 KCNN2 KCNQ2 KCNS3 KCNV1 KCTD13 KCTD15 KDF1 KDM3A KDSR-DT KHDRBS1 KIAA0319 KIAA1217 KIAA1958 KIDINS220 KIF13A KIF1A KIF21A KIF26A KIF5C KIFC2 KLC1 KLF7 KLHDC4 KLHDC9
KLHL22 KLHL25 KLHL28 KLHL33 KMT5C KNTC1 KPNA4 KREMEN1 KRR1 KRT20 KRT40 KRT5 KRT8 KRT80 KRTAP12-1 KRTAP4-6 KRTAP4-7 KRTDAP KSR1 KTN1 L1CAM L3MBTL1 LACTB2 LACTB2-AS1 LAMA3
LAMB1 LAMB3 LAMTOR5-AS1 LAPTM4A LCDR LCIIAR LCK LCMT1 LCMT1-AS1 LCN10 LCN15 LCN2 LCOR LCT LDHB LDLRAD3 LDLRAP1 LEF1 LEMD2 LENEP LERFS LGALS13 LGALS3 LGALS3BP LGALS8
LHX4 LIG1 LIG4 LIMA1 LIMCH1 LIME1 LIMK1 LINC00189 LINC00254 LINC00354 LINC00467 LINC00473 LINC00652 LINC00676 LINC00706 LINC00707 LINC00869 LINC00896 LINC00933 LINC00957 LINC01109 LINC01227 LINC01275 LINC01353 LINC01411
LINC01497 LINC01511 LINC01562 LINC01586 LINC01671 LINC01690 LINC01704 LINC01778 LINC01805 LINC01852 LINC01993 LINC02210 LINC02219 LINC02275 LINC02290 LINC02410 LINC02458 LINC02482 LINC02613 LINC02724 LINC02733 LINC02762 LINC02817 LINC02831 LINC02863
LINC02880 LINC02985 LINC03013 LINC03016 LINC03046 LINC03065 LINC03100 LINC03146 LINGO1 LIPG LIPT1 LITAF LLPH-DT LMNTD2 LMO7 LMO7-AS1 LMOD1 LMX1B LMX1B-DT LNC-LBCS LNCATV LNCTAM34A LNX1 LNX2 LOC100271832
LOC100420569 LOC100420647 LOC100422399 LOC100507250 LOC100507562 LOC100652758 LOC101927377 LOC101927896 LOC101928924 LOC101929657 LOC102723838 LOC105369728 LOC105370489 LOC105371335 LOC105372165 LOC105372725 LOC105372969 LOC105374428 LOC105374971 LOC107985020 LOC124900175 LOC124900259 LOC124900333 LOC124900430 LOC124900476
LOC124900890 LOC124902076 LOC124902623 LOC124902860 LOC124903372 LOC124903931 LOC124904769 LOC124905258 LOC124906712 LOC285638 LOC388282 LOC401913 LOC729732 LONRF1 LONRF2 LONRF3 LOXL1 LOXL1-AS1 LPCAT2BP LPIN3 LRATD2 LRBA LRMDA LRP2 LRP3
LRP5 LRP5L LRRC14 LRRC23 LRRC26 LRRC3B LRRC74B LRRC75A LRRC78P LRRC8C LRRC8C-DT LRRD1 LRRN3 LRRTM2 LRRTM3 LSR LTBP3 LTBP4 LTO1 LYPD5 LYRM9 LYSET LYST M6PR MACROH2A1
MAGI1 MAGI1-IT1 MAGI3 MAIP1 MAL2 MALAT1 MAMSTR MAN2B2 MAN2C1 MANEA MANF MAOB MAP1S MAP2K6 MAP3K12 MAP3K6 MAP3K7 MAP3K7CL MAP4 MAP4K2 MAP4K4 MAP7-AS1 MAP7D1 MAPK14 MAPK1IP1L
MAPK6 MAPRE3 MARCHF3 MARCHF5 MARCHF8 MARCOL MARK1 MARS1 MARVELD3 MAST2 MAST4 MAX MB MB21D2 MBD6 MBOAT2 MBOAT7 MBTPS1 MCAM MCF2L MCF2L2 MCM4 MCM7 MCM8 MCM8-AS1
MCOLN1 MCOLN3 MCTP1 MCUR1 MDC1 MDGA1 MDH2 MECR MED12L MED14 MED15 MED20 MED26 MED29 MEF2A MEF2C MEF2C-AS1 MEGF10 MEGF11 MEGF6 MEI1 MEIOB MEIS1 MEIS2 MEIS3
Metazoa_SRP METRNL METTL14 METTL14-DT METTL16 METTL22 METTL23 METTL27 METTL5 METTL9 MFAP4 MGAT1 MGAT4B MGAT5 MGST1 MHENCR MIA2 MIA3 MIB2 MICAL1 MICAL2 MICAL3 MICU2 MIDEAS MIEF2
MIER1 MIF4GD MIF4GD-DT MINDY2 MINDY2-DT MIR1284 MIR148A MIR150 MIR3139 MIR3143 MIR34AHG MIR361 MIR3621 MIR4288 MIR4324 MIR4429 MIR4466 MIR449C MIR4505 MIR4681 MIR4696 MIR4697HG MIR4734 MIR5008 MIR5687
MIR590 MIR662 MIR6726 MIR6750 MIR6784 MIR6792 MIR6807 MIR7159 MIR8089 MITD1 MKNK1 MKNK2 MLLT3 MLPH MMP15 MMP2 MMP20-AS1 MMS19 MN1 MNAT1 MNT MNX1 MOB2 MON1A MORC2-AS1
MOV10L1 MPHOSPH9 MPP3 MPP7 MPRIP MRC2 MRE11 MRFAP1L2 MROH6 MRPL19 MRPL20 MRPL20-AS1 MRPL32 MRPL33 MRPL34 MRPL39 MRPL45 MRPL50 MRPL57P1 MRPS11 MRPS26 MRPS5 MRTFA MSANTD3 MSC
MSC-AS1 MSH5 MSH5-SAPCD1 MSH6 MSI2 MSL1 MSTO1 MT1H MTA1 MTAP MTATP6P29 MTCH1 MTCO1P20 MTCO2P20 MTCO3P2 MTCO3P29 MTCO3P40 MTIF2 MTMR14 MTMR4 MTOR MTPAP MTPN MTR MTRF1L
MTURN MTUS1 MUC21 MVB12A MVP MXD1 MYCL MYCL-AS1 MYH11 MYH9 MYL11 MYL12-AS1 MYL12B MYO1A MYO1C MYO1F MYO3A MYO5C MYO9B MYOCD MYOM2 MYSM1 MYT1L MZT2B NACA
NADSYN1 NAGK NALCN NAPA NASP NAT1 NBEAL2 NBPF15 NBPF3 NBPF9 NCK1 NCK1-DT NCKAP5L NCOR2 NDC1 NDFIP2 NDFIP2-AS1 NDRG1 NDRG2 NDRG4 NDUFA11 NDUFA9 NDUFAF5 NDUFB8 NDUFC1
NDUFC2 NDUFC2-KCTD14 NEAT1 NECAB3 NECTIN4 NEDD4 NEK2 NEK3 NEK5 NELFCD NEURL1 NEXN NFATC4 NFE2L1 NFE2L2 NFIL3 NFKB2 NFKBIB NFKBIL1 NFX1 NGFR NHEJ1 NHSL2 NIBAN1 NIM1K
NIN NINJ1 NKAIN2 NKIRAS2 NLGN1 NLRC5 NLRP1 NLRP5 NME5 NMRAL2P NOL4 NONO NOP2 NOP56 NORAD NOTCH2P1 NOXO1 NPAS2 NPAS3 NPAS4 NPDC1 NPHP1 NPHP4 NPHS1 NPNT
NPTN NQO1 NQO1-DT NR0B2 NR1D2 NR1H2 NR2E1 NR3C2 NR4A2 NR4A3 NRAV NRBP1 NRG1 NRIP1 NRN1L NRP1 NSMF NT5DC3 NTNG1 NTPCR NUB1 NUCB2 NUDCD3 NUDT11 NUDT7
NUMBL NUP107 NUP214 NXPH4 NYX OBSL1 ODC1 OFD1 OGDH OGFOD1 OGFOD3 OLFM1 OPALIN ORAI2 ORC5 ORMDL3 OSBPL10 OSBPL8 OSER1 OSGIN2 OSTCP1 OSTM1 OTUB1 OTUD3 OTULIN-DT
OXCT1 OXR1 P3H1 PA2G4 PAAF1 PACS2 PACSIN1 PACSIN3 PADI2 PAFAH1B3 PAFAH2 PAICS PALD1 PALLD PALS1 PAN2 PAQR9 PAQR9-AS1 PARAIL PARP1 PARP12 PARP6 PARP8 PARVB PARVG
PATL2 PAWR PAX3 PAX9 PAXIP1 PBX1 PBXIP1 PCBP2 PCBP4 PCDH8 PCF11 PCID2 PCK1 PCLO PCM1 PDCD10 PDCD5 PDCD6 PDE11A PDE1A PDE1C PDE3B PDE4B PDE4D PDE8B
PDGFC PDGFD PDHB PDLIM1 PDLIM7 PDPR PDPR2P PDZD9 PEG10 PER2 PERP PEX14 PFDN5 PFKP PGAM1 PGAP2 PGAP3 PGM3 PGM5P2 PGRMC1 PHC1 PHC3 PHF11 PHF19 PHF21B
PHLDA3 PHLDB1 PHLDB3 PHTF1 PHYKPL PIANP PICALM PIDD1 PIEZO2 PIGL PIGT PIK3C2A PIK3C2B PIK3CD PILRB PIP5K1A PIRAT1 PIWIL4-AS1 PKD1 PKM PKNOX1 PLA2G4B PLA2G6 PLAAT1 PLAC8
PLCB2 PLD3 PLD6 PLEC PLEKHA4 PLEKHB1 PLEKHG2 PLEKHH1 PLK2 PLK5 PLOD1 PLXNB1 PLXNB3 PLXNC1-AS1 PLXND1 PM20D1 PMEL PMM1 PMP22 PMS2P4 PNMA5 PNPLA8 PNPO PNPT1 PNRC1
PNRC1-DT PNRC2 POFUT3 POGLUT1 POGLUT3 POLA2 POLR1B POLR2E POLR2L POLR3G POLRMT POM121L2 POP4 POR POU2F3 POU4F1 PPARA PPARGC1B PPBPP2 PPEF2 PPFIA1 PPHLN1 PPIAP36 PPIC PPID
PPM1F PPM1H PPM1M PPOX PPP1R15A PPP1R1B PPP1R2 PPP1R37 PPP1R3B PPP1R3E PPP1R9A PPP2CB PPP2R1B PPP2R3B PPP2R5B PPP2R5C PPP5C PPP6R1 PQBP1 PRAME PRAME-AS PRCP PRDM16 PRELID3B PREPL
PRIMPOL PRKAB1 PRKAG2 PRKAR2B PRKCH PRKCQ PRKCQ-AS1 PRKCZ PRKG1-AS1 PRMT7 PROM1 PROP1 PROSER1 PROSER3 PROX1 PRPF39-DT PRPSAP1 PRR15 PRR27 PRRC1 PRRC2B PRRX2-AS1 PRSS16 PRSS27 PRSS36
PRSS38 PRTG PSIP1 PSMA1 PSMA3-AS1 PSMB4 PSMB5 PSMC2 PSMC5 PSMD10 PSMD11 PSMD6 PSME1 PSRC1 PSTPIP1 PTCH1 PTGR2 PTHLH PTK6 PTK7 PTMA PTPA PTPN21 PTPN23 PTPN4
PTPRB PTPRK PTTG1 PUM1 PUM2 PURG PVR PXN PYCR3 PYGO2 QKI QPCT QSOX1 QTRT2 RAB15 RAB25 RAB27B RAB35 RAB3D RAB4A RAB4A-AS1 RAB5B RABEP2 RABGAP1 RABGAP1L
RABGAP1L-AS1 RABGGTA RAC1 RAD17 RAD23B RAD9B RAI14 RALGDS RAMAC RAP1A RAP2C RAPH1 RASA4 RASAL1 RASAL2 RASEF RASGEF1B RASGRP1 RASIP1 RASSF1 RASSF4 RASSF6 RASSF7 RAVER2 RBM20
RBM24 RBM26 RBM34 RBM39 RBM4 RBM43 RBM45 RBM47 RBMS3 RBPJ RC3H1 RC3H1-DT RCAN1 RCN1 RDH10-AS1 RDH14 RDH5 RDM1 RECQL5 REEP5 RELT RERE RESF1 RETNLB RETSAT
REV1 REV3L RFC2 RFNG RFTN1 RFX1 RFX2 RGL1 RGL2 RGS12 RGS17 RGS9BP RHOBTB3 RIC3 RIC8B RIF1 RIGI RIPOR2 RLIG1 RMDN1 RMP24P1 RN7SKP114 RN7SKP24 RN7SKP260 RN7SL150P
RN7SL342P RN7SL371P RN7SL516P RN7SL524P RN7SL553P RN7SL741P RN7SL749P RN7SL753P RNA5SP155 RNA5SP382 RNA5SP383 RNA5SP399 RNA5SP441 RNA5SP492 RNA5SP52 RNASE9 RNASET2 RNF128 RNF135 RNF144B RNF182 RNF187 RNF220 RNF38 RNF41
RNF44 RNMT RNPEPL1 RNPS1 RNU2-40P RNU4-60P RNU4ATAC RNU5A-5P RNU6-1086P RNU6-1177P RNU6-1223P RNU6-1309P RNU6-287P RNU6-574P RNU6-597P RNU6-604P RNU6-7 RNU6-8 RNU6-92P RNU6-960P RNU6ATAC38P RNU7-105P RNU7-30P RNU7-95P RNVU1-2
RNVU1-22 RNVU1-28 ROCK2 RORA ROSSALIND RPF2 RPH3AL RPL10 RPL10P15 RPL17P36 RPL19P3 RPL26L1 RPL26L1-AS1 RPL32P27 RPL32P3 RPL36A RPL36A-HNRNPH2 RPL6 RPL7AP39 RPL7AP43 RPL8 RPLP0 RPN1 RPP38 RPP38-DT
RPRML RPS16P1 RPS17P6 RPS17P7 RPS21P7 RPS24 RPS25 RPS29P22 RPS2P4 RPS6KA1 RPS6KB1 RPS7P5 RRAGA RRAGD RRAS2 RREB1 RRM1 RSL24D1 RSPH6A RSPO3 RSRC2 RTF1 RTKN RTL5 RTN3
RTN4 RTN4R RTN4RL1 RTTN RUBCN RUFY4 RUNX1T1 RUNX2 RUSF1 RWDD4 RXRA RXRG S100A16 S100A6 SACK1E SACK1G SACK1H SAMD4A SAR1A SARS2 SATB1 SBF2 SCAF11 SCAMP2 SCARB1
SCARNA13 SCFD1 SCGB1D2 SCGN SCN7A SCPEP1 SCRN2 SCRN3 SCUBE1 SCYL1 SCYL3 SDC2 SDC3 SDCBP2 SDCBP2-AS1 SDF2 SDHA SDK1 SDK2-AS1 SEC14L1 SEC14L6 SEC23B SEC24D SEC62 SEL1L3
SELENBP1 SELENOM SEMA3B SEMA4C SEPTIN11 SEPTIN3 SEPTIN4-AS1 SEPTIN5 SEPTIN7P9 SEPTIN8 SERAC1 SERF2 SERINC4 SERPINB8 SERPINI1 SERTAD2 SERTAD3 SESTD1 SET SETD9 SETX SF3A2 SF3B3 SF3B5 SGCE
SGPP2 SGSH SH2B2 SH2D1A SH3BP2 SH3BP5 SH3D19 SH3GL1 SH3TC1 SHISA5 SHISA7 SHISAL2B SHQ1 SHTN1 SIK2 SIM1 SIN3A SINHCAF SIPA1L1 SIPA1L3 SIRT1 SIRT2 SKIDA1 SKP1 SLA
SLC11A2 SLC12A5 SLC12A5-AS1 SLC12A6 SLC14A1 SLC16A2 SLC16A3 SLC16A6 SLC17A7 SLC19A1 SLC20A1 SLC24A1 SLC25A10 SLC25A19 SLC25A1P5 SLC25A23 SLC25A25 SLC25A28 SLC25A34 SLC25A37 SLC25A51 SLC26A11 SLC27A4 SLC27A5 SLC27A6
SLC29A1 SLC29A2 SLC30A10 SLC33A1 SLC35A4 SLC35A5 SLC35C1 SLC35D1 SLC35D3 SLC36A3 SLC37A3 SLC38A11 SLC38A4 SLC39A2 SLC46A1 SLC47A1 SLC49A4 SLC50A1 SLC5A12 SLC5A6 SLC60A1 SLC60A2 SLC60A2-DT SLC66A3 SLC67A1-AS
SLC68A1 SLC6A11 SLC6A16 SLC7A10 SLC7A6OS SLCO2B1 SLK SLU7 SLX9 SMAD2 SMARCA1 SMARCA4 SMARCC2 SMARCD1 SMCO4 SMIM14 SMIM14-DT SMIM2-AS1 SMIM20 SMIM5 SMPD4 SMPDL3A SMPDL3B SMTN SMUG1
SMYD3 SNAP47 SNAPC3 SNCA SNCA-AS1 SND1 SNF8 SNHG20 SNHG35 SNHG5 SNORA28 SNORA29 SNORA56 SNORA5A SNORA5C SNORD118 SNORD3J SNORD50B SNRNP48 SNRPA SNRPD3 SNRPG SNX10 SNX16 SNX2
SNX25 SOCS6 SOD2 SOS2 SOX2 SOX2-OT SOX30 SOX9-AS1 SP1 SP2 SPAG4 SPAG5 SPATA4 SPDYA SPECC1 SPECC1-DT SPHK1 SPICE1 SPIN3 SPON2 SPPL2B SPPL3 SPRED3 SPRR1B SPRY1
SPRYD3 SPTB SPTBN4 SQSTM1 SRCIN1 SRD5A3 SRP14-DT SRP9 SRRM2 SRRM5 SRRT SRSF6 SS18L2 SSR4P1 SSX2IP ST3GAL6 ST6GALNAC2 ST6GALNAC6 ST8SIA5 ST8SIA5-DT STAB1 STAG3 STARD9 STAT5A STEAP4
STK11IP STK17A STK25 STK32A STK32C STMP1 STOX1 STRADA STRAP STRIP1 STRN4 STUM STX16 STX16-NPEPL1 STX17 STX4 STX7 STXBP4 STXBP5-AS1 STXBP5L STYK1 SUCO SUGT1P1 SUGT1P3 SULT1C2
SULT4A1 SULT6B1 SUN2 SUSD2 SUSD4 SVIL SVIL-AS1 SWSAP1 SYCE3 SYN3 SYNE1 SYNGAP1 SYNJ2 SYT12 SYT17 SYT7 SYT9 SYTL1 SYTL2 SYTL4 SZT2 TAB2 TACC2 TACC3 TADA2A
TAF10 TAF12 TAF1D TAF4 TAF9 TANC1 TAPT1 TAS2R3 TAT-AS1 TATDN3 TBC1D10A TBC1D10B TBC1D14 TBC1D2 TBC1D22A TBC1D22B TBC1D23 TBC1D2B TBC1D32 TBC1D9 TBCCD1 TBCD TBK1 TBL3 TBX18
TBX6 TCEA2 TCEANC2 TCF12 TCF19 TCF4 TCF7L2 TCHP TCIRG1 TCP1 TDG TDP1 TEC TECPR1 TECPR2 TEDC2 TENT4A TEP1 TET3 TEX2 TFEB TFPI2 TGFB1 TGFB1I1 TGIF1
THADA THAP5 THAP7 THAP7-AS1 THRB TIA1 TIAM1 TIAM2 TIGD1 TIGD6 TIMM10 TIMM13 TIMM17B TIMM23 TIMM23B TINAGL1 TIPRL TJP1 TK2 TKFC TLDC2 TLE5 TLK1 TM7SF3 TM9SF1
TM9SF3 TMBIM6 TMC4 TMC5 TMCC3 TMCO2 TMED1 TMEM100 TMEM102 TMEM106B TMEM108 TMEM116 TMEM123 TMEM123-DT TMEM130 TMEM132A TMEM145 TMEM150A TMEM150B TMEM150C TMEM165 TMEM179B TMEM205 TMEM217 TMEM222
TMEM229A TMEM234 TMEM235 TMEM237 TMEM245 TMEM260 TMEM266 TMEM33 TMEM35B TMEM39A TMEM50B TMEM52 TMEM59 TMEM62 TMEM63A TMEM63B TMEM64 TMEM69 TMEM74 TMEM82 TMEM86A TMEM8B TMEM9 TMIE TMPO-AS1
TMPRSS4 TMSB15B TMX3 TNFAIP3 TNFRSF10B TNFRSF8 TNFSF13 TNNC1 TNNT2 TNNT3 TNPO1 TNRC6C TNRC6C-AS1 TNS2 TNXB TOB1-AS1 TOM1L2 TOP6BL TOR1AIP1 TOR3A TOX3 TP53 TP53I13 TP53TG5 TP73
TPCN1 TPM4 TPRG1LP1 TPRN TPST2 TPTE2-AS1 TRADD TRAF3IP2 TRAF3IP2-AS1 TRAF3IP3 TRAF4 TRAFD1 TRAIP TRAJ31 TRAJ41 TRAJ42 TRAM1 TRAPPC11 TRAPPC2 TRAPPC3 TRAPPC4 TRAPPC5 TRAPPC9 TRBV29-1 TRIM16
TRIM24 TRIM25 TRIM27 TRIM37 TRIM7 TRMO TRMT11 TRMT44 TRMT6 TRPV6 TRUB1 TSACC TSC22D1-AS1 TSEN34 TSGA10 TSLIG3C TSNARE1 TSNAXIP1 TSPAN18 TSPAN4 TSR3 TSSK4 TTC14 TTC14-DT TTC19
TTC23 TTC23-AS1 TTC9 TTC9-DT TTI2 TTLL3 TTLL7 TTPAL TUBA1A TUBB2B TUBGCP3 TUFT1 TUNAR TUT4 TWF1 TWF2 TXLNB TXNDC12 TXNIP TYW5 TZMP1 UBAP2 UBC UBE2B UBE2G2
UBE2H UBE2I UBE2Q2P1 UBE3C UBE3D UBFD1 UBIAD1 UBL3 UBL7 UBN1 UBR2 UBXN11 UBXN6 UCHL1 UCN3 UCP2 ULK1 UNC50 UNC5B-AS1 UNK UPF1 UPRT UQCC6 UQCRC1 UQCRFS1-DT
UQCRQ URGCP USE1 USHBP1 USP21 USP24 USP3-AS1 USP30 USP36 USP43 USP45 USP47 USP6NL USP7 USP9X VAC14 VANGL1 VCPIP1 VDAC3 VDR VEGFA VGLL4 VMAC VOPP1 VPS13C
VPS26C VPS29 VPS33A VPS35L VPS9D1 VRK3 VSIR VTI1B VWA2 VWA7 VWA8-AS1 WASF2 WDFY4 WDR1 WDR35-DT WDR37 WDR49 WDR53P1 WDR59 WDR6 WDR73 WDR81 WFS1 WIPF2 WNT1
WNT2 WSCD1 WTAP WWC2-AS2 WWTR1 XIAP XIST XKR9 XPNPEP1 XPO1 XPO6 XPR1 XRCC5 YARS1 YARS2 YES1 YIPF3 YIPF6 YTHDF3P1 Y_RNA ZBBX ZBED3 ZBED3-AS1 ZBTB14 ZBTB17
ZBTB20 ZBTB20-AS4 ZBTB35 ZBTB40 ZBTB8B ZC3H12D ZC3H13 ZC3H4 ZC4H2 ZCCHC2 ZDHHC11 ZDHHC12 ZDHHC16 ZDHHC23 ZDHHC5 ZEB2 ZFAND1 ZFAT ZFP28 ZFP28-DT ZFP30 ZFTRAF1 ZFX ZFYVE21 ZFYVE28
ZHX2 ZKSCAN1 ZKSCAN2 ZMIZ1 ZMYM1 ZMYND8 ZNF100 ZNF138 ZNF142 ZNF155 ZNF184 ZNF189 ZNF212 ZNF223 ZNF225 ZNF225-AS1 ZNF232-AS1 ZNF251 ZNF252P ZNF263 ZNF276 ZNF280D ZNF284 ZNF286B ZNF3
ZNF302 ZNF321P ZNF331 ZNF337-AS1 ZNF341-AS1 ZNF345 ZNF416 ZNF418 ZNF431 ZNF45 ZNF461 ZNF483 ZNF544 ZNF566-AS1 ZNF568 ZNF576 ZNF585A ZNF598 ZNF616 ZNF628 ZNF641 ZNF680 ZNF687 ZNF708 ZNF709
ZNF724 ZNF75A ZNF771 ZNF774 ZNF776 ZNF790 ZNF800 ZNF808 ZNF821 ZNF83 ZNF833P ZNF843 ZNF85 ZNF875 ZNG1A ZNRF1 ZRANB2 ZRANB2-DT ZSCAN18 ZSCAN2 ZSCAN20 ZSCAN29 ZSCAN32 ZSWIM7 ZSWIM9
